# HP_DIFFUSE_LEUKOENCEPHALOPATHY

Organism: Homo sapiens
Source: MSigDB 2026.2.Hs, Human Phenotype Ontology

Diffuse leukoencephalopathy

Members (5):
- LIG3 (DNA ligase 3)
- MPV17 (mitochondrial inner membrane protein MPV17)
- PIGA (phosphatidylinositol glycan anchor biosynthesis class A)
- RNU7-1 (RNA, U7 small nuclear 1)
- RRP12 (ribosomal RNA processing 12 homolog)

Exact source: HP:0006994
